Compounds and their targets, Probes & Drugs
Organism: Homo sapiens

DL-Glyceraldehyde: AKR1B1 (biochemical pActivity 8.0)
SPR 210: AKR1B1 (biochemical pActivity 8.02)
PD005674: AKR1B1 (biochemical pActivity 8.22)
ICX5608940: AKR1B1 (biochemical pActivity 8.24)
PD168617: AKR1B1 (covalent; biochemical pActivity 8.63)
PD006069: AKR1B1 (inhibitor)
N-Acetylalanine: AKR1B1 (inhibitor)
Gavorestat: AKR1B1 (inhibitor; biochemical pActivity 10.0)
(S,R)-FIDARESTAT: AKR1B1 (inhibitor; biochemical pActivity 4.96)
Inhibitor Idd 384: AKR1B1 (inhibitor; biochemical pActivity 6.97)
IMIRESTAT: AKR1B1 (inhibitor; biochemical pActivity 7.26; cellular pActivity 7.46); AKR1A1 (cellular pActivity 7.3)
IDD594: AKR1B1 (inhibitor; biochemical pActivity 7.52); AKR1A1 (biochemical pActivity 4.48)
RANIRESTAT: AKR1B1 (inhibitor; biochemical pActivity 7.82)
IDD552: AKR1B1 (inhibitor; biochemical pActivity 7.96)
AK198: AKR1B1 (inhibitor; biochemical pActivity 8.89)
CP-744809: AKR1B1 (inhibitor; biochemical pActivity 9.0)
Caficrestat: AKR1B1 (inhibitor; drug target)
ERYTHRODIOL: AKR1B10 (biochemical pActivity 4.52); AKR1B1 (biochemical pActivity 4.08); PTPN1 (biochemical pActivity 5.02)
IDD388: AKR1B10 (biochemical pActivity 5.46); AKR1B1 (biochemical pActivity 6.96)
(2S)-Isoxanthohumol: AKR1B10 (biochemical pActivity 5.96); AKR1B1 (biochemical pActivity 6.24)
PD150721: AKR1B10 (biochemical pActivity 6.08)
PD236982: AKR1B10 (biochemical pActivity 6.43); AKR1B1 (biochemical pActivity 4.26)
PD119849: AKR1B10 (biochemical pActivity 8.22); AKR1B1 (biochemical pActivity 7.96); AKR1A1 (biochemical pActivity 4.6)
Fidarestat: AKR1B10 (inhibitor; biochemical pActivity 4.62); AKR1B1 (inhibitor; biochemical pActivity 7.78); AKR1A1 (biochemical pActivity 5.92)
WAY-311205: AKR1B7 (biochemical pActivity 4.61); AKR1B1 (biochemical pActivity 5.56)
PD148464: AKR1B7 (biochemical pActivity 4.86); AKR1B1 (biochemical pActivity 5.71)
PD181506: AKR1C1 (biochemical pActivity 4.16); AKR1C3 (biochemical pActivity 4.14)
AKR1C3-IN-1: AKR1C1 (cellular pActivity 4.69); AKR1C3 (cellular pActivity 7.73)
WAY-603131: AKR1C1 (cellular pActivity 5.18); AKR1C3 (cellular pActivity 6.68)
DESCHLOROBENZOYL INDOMETHACIN: AKR1C2 (biochemical pActivity 4.0)
KV-37: AKR1C2 (biochemical pActivity 5.12); AKR1C3 (inhibitor; biochemical pActivity 7.19; cellular pActivity 6.28)
S07-1066: AKR1C2 (biochemical pActivity 5.82); AKR1C3 (biochemical pActivity 8.42); AKR1C1 (biochemical pActivity 5.53)
N-(3-Methylphenyl)anthranilic acid: AKR1C2 (biochemical pActivity 6.42); AKR1C3 (biochemical pActivity 6.62); TRPM2 (cellular pActivity 4.12)
PD217421: AKR1C2 (biochemical pActivity 7.68); AKR1C1 (biochemical pActivity 8.82; cellular pActivity 7.0)
PD179901: AKR1C3 (biochemical pActivity 4.46); AKR1C1 (biochemical pActivity 4.61)
JASMONIC ACID: AKR1C3 (biochemical pActivity 4.65); AKR1C4 (biochemical pActivity 4.43); AKR1C2 (biochemical pActivity 4.78)
PD179902: AKR1C3 (biochemical pActivity 4.67); AKR1C1 (biochemical pActivity 4.36)
PD021220: AKR1C3 (biochemical pActivity 4.68); AKR1C1 (biochemical pActivity 6.85); AKR1C2 (biochemical pActivity 5.71)
PD179903: AKR1C3 (biochemical pActivity 4.77)
PD242582: AKR1C3 (biochemical pActivity 4.9)
